Organism: Homo sapiens
Source: miEAA, GO Annotations indirect mature

microRNAs (1):
hsa-let-7i-5p

microRNA set: regulation of cell fate commitment (GO:0010453)
